microRNA set: Myotonic dystrophy
Species: Homo sapiens
Database: miEAA, MNDR precursor

microRNAs (421):
hsa-mir-200b, hsa-mir-130b, hsa-mir-572, hsa-mir-30b, hsa-mir-135b, hsa-mir-337, hsa-mir-524, hsa-mir-378e, hsa-mir-146b, hsa-mir-873, hsa-mir-26b, hsa-mir-103a-2, hsa-mir-2110, hsa-mir-718, hsa-mir-1236, hsa-mir-633, hsa-mir-216b, hsa-mir-767, hsa-mir-544b, hsa-mir-638, hsa-mir-320a, hsa-mir-1299, hsa-mir-1915, hsa-mir-1258, hsa-mir-183,
hsa-mir-646, hsa-mir-103a-1, hsa-mir-200a, hsa-mir-29b-2, hsa-mir-569, hsa-mir-518c, hsa-mir-1322, hsa-mir-137, hsa-mir-641, hsa-mir-1249, hsa-mir-483, hsa-mir-302b, hsa-mir-526b, hsa-mir-570, hsa-mir-449c, hsa-mir-301b, hsa-mir-1228, hsa-mir-610, hsa-mir-204, hsa-mir-513b, hsa-mir-520g, hsa-mir-491, hsa-mir-654, hsa-mir-300, hsa-mir-328,
hsa-mir-1827, hsa-mir-216a, hsa-mir-500b, hsa-mir-502, hsa-mir-668, hsa-mir-557, hsa-let-7e, hsa-mir-629, hsa-mir-2355, hsa-mir-208b, hsa-mir-302c, hsa-mir-30e, hsa-mir-451b, hsa-mir-564, hsa-mir-379, hsa-mir-648, hsa-mir-222, hsa-mir-18a, hsa-mir-1323, hsa-mir-22, hsa-mir-297, hsa-mir-933, hsa-mir-383, hsa-mir-449a, hsa-mir-130a,
hsa-mir-593, hsa-mir-661, hsa-mir-1227, hsa-mir-506, hsa-mir-616, hsa-mir-511, hsa-mir-603, hsa-mir-659, hsa-mir-125b-1, hsa-mir-145, hsa-mir-136, hsa-mir-302a, hsa-mir-522, hsa-mir-487b, hsa-mir-202, hsa-mir-519d, hsa-mir-223, hsa-mir-518f, hsa-mir-495, hsa-mir-942, hsa-mir-625, hsa-mir-938, hsa-mir-211, hsa-mir-190a, hsa-mir-378f,
hsa-mir-197, hsa-mir-302f, hsa-mir-34a, hsa-mir-490, hsa-mir-155, hsa-mir-433, hsa-mir-637, hsa-mir-32, hsa-mir-1246, hsa-mir-33a, hsa-mir-432, hsa-mir-1469, hsa-mir-206, hsa-mir-152, hsa-mir-2861, hsa-mir-367, hsa-mir-33b, hsa-mir-485, hsa-mir-1256, hsa-mir-1286, hsa-mir-340, hsa-mir-1297, hsa-mir-382, hsa-mir-378h, hsa-mir-365b,
hsa-mir-601, hsa-mir-29c, hsa-mir-15a, hsa-mir-600, hsa-mir-518e, hsa-mir-1247, hsa-mir-147b, hsa-mir-503, hsa-mir-548b, hsa-mir-191, hsa-mir-574, hsa-mir-30a, hsa-mir-410, hsa-mir-370, hsa-mir-647, hsa-mir-146a, hsa-mir-345, hsa-mir-612, hsa-mir-299, hsa-mir-34c, hsa-mir-488, hsa-mir-151b, hsa-mir-18b, hsa-mir-212, hsa-mir-362,
hsa-mir-519b, hsa-mir-361, hsa-mir-148b, hsa-mir-520f, hsa-mir-15b, hsa-mir-498, hsa-mir-632, hsa-mir-93, hsa-mir-1290, hsa-mir-326, hsa-mir-1229, hsa-mir-1202, hsa-mir-1301, hsa-mir-198, hsa-mir-652, hsa-mir-1471, hsa-mir-378i, hsa-mir-10b, hsa-mir-671, hsa-mir-711, hsa-mir-139, hsa-mir-617, hsa-mir-614, hsa-mir-517a, hsa-mir-519e,
hsa-mir-17, hsa-mir-622, hsa-mir-552, hsa-mir-185, hsa-mir-375, hsa-mir-199b, hsa-mir-760, hsa-mir-25, hsa-mir-4306, hsa-mir-1234, hsa-mir-520a, hsa-mir-1245a, hsa-mir-372, hsa-mir-658, hsa-mir-608, hsa-mir-590, hsa-mir-143, hsa-mir-675, hsa-mir-596, hsa-mir-1296, hsa-mir-92b, hsa-mir-615, hsa-mir-19a, hsa-mir-605, hsa-mir-342,
hsa-mir-655, hsa-mir-142, hsa-mir-331, hsa-mir-3151, hsa-mir-1-1, hsa-mir-335, hsa-mir-545, hsa-mir-182, hsa-mir-378b, hsa-mir-330, hsa-mir-384, hsa-mir-523, hsa-mir-922, hsa-mir-599, hsa-mir-520c, hsa-mir-98, hsa-mir-99a, hsa-mir-107, hsa-mir-551a, hsa-mir-21, hsa-mir-196b, hsa-mir-425, hsa-mir-519c, hsa-mir-611, hsa-mir-371a,
hsa-mir-935, hsa-mir-1180, hsa-mir-525, hsa-mir-497, hsa-mir-147a, hsa-mir-642b, hsa-mir-149, hsa-mir-148a, hsa-mir-373, hsa-mir-3940, hsa-mir-325, hsa-mir-499a, hsa-mir-140, hsa-mir-28, hsa-mir-630, hsa-mir-520d, hsa-mir-34b, hsa-mir-642a, hsa-mir-1271, hsa-mir-296, hsa-mir-584, hsa-mir-1293, hsa-let-7i, hsa-mir-339, hsa-mir-125b-2,
hsa-mir-154, hsa-mir-365a, hsa-mir-338, hsa-mir-577, hsa-mir-635, hsa-mir-193b, hsa-mir-1183, hsa-mir-561, hsa-mir-409, hsa-mir-636, hsa-mir-571, hsa-mir-376b, hsa-mir-663a, hsa-mir-302e, hsa-mir-374b, hsa-mir-520e, hsa-mir-567, hsa-mir-106b, hsa-mir-1260a, hsa-mir-657, hsa-mir-532, hsa-mir-376c, hsa-mir-1273c, hsa-mir-1287, hsa-mir-582,
hsa-mir-424, hsa-mir-489, hsa-mir-621, hsa-mir-494, hsa-mir-1245b, hsa-mir-548c, hsa-mir-510, hsa-mir-505, hsa-let-7b, hsa-mir-493, hsa-mir-188, hsa-mir-302d, hsa-mir-27b, hsa-mir-190b, hsa-mir-595, hsa-mir-217, hsa-mir-504, hsa-mir-184, hsa-mir-378g, hsa-mir-221, hsa-mir-346, hsa-mir-500a, hsa-mir-1224, hsa-mir-377, hsa-mir-150,
hsa-mir-1181, hsa-mir-195, hsa-mir-660, hsa-mir-192, hsa-mir-492, hsa-mir-3196, hsa-mir-127, hsa-mir-30d, hsa-mir-527, hsa-mir-323a, hsa-mir-187, hsa-mir-628, hsa-mir-513c, hsa-mir-214, hsa-mir-134, hsa-mir-484, hsa-mir-320e, hsa-mir-454, hsa-mir-224, hsa-mir-378c, hsa-mir-323b, hsa-mir-575, hsa-let-7d, hsa-mir-23b, hsa-mir-122,
hsa-mir-99b, hsa-mir-4257, hsa-mir-31, hsa-mir-544a, hsa-mir-591, hsa-mir-769, hsa-mir-627, hsa-mir-125a, hsa-mir-205, hsa-mir-1305, hsa-mir-508, hsa-mir-298, hsa-mir-766, hsa-mir-708, hsa-mir-944, hsa-mir-106a, hsa-mir-542, hsa-mir-624, hsa-mir-421, hsa-mir-20a, hsa-let-7g, hsa-mir-3163, hsa-mir-3186, hsa-mir-640, hsa-mir-507,
hsa-mir-23a, hsa-mir-598, hsa-mir-451a, hsa-mir-663b, hsa-mir-151a, hsa-mir-1-2, hsa-mir-422a, hsa-mir-95, hsa-mir-215, hsa-mir-1179, hsa-mir-29a, hsa-mir-423, hsa-mir-744, hsa-mir-1207, hsa-mir-662, hsa-mir-1303, hsa-mir-520b, hsa-mir-181d, hsa-mir-208a, hsa-mir-301a, hsa-mir-100, hsa-mir-455, hsa-mir-141, hsa-mir-363, hsa-mir-181c,
hsa-mir-450b, hsa-mir-501, hsa-mir-765, hsa-mir-132, hsa-mir-874, hsa-mir-539, hsa-mir-200c, hsa-mir-3148, hsa-mir-193a, hsa-mir-487a, hsa-mir-144, hsa-mir-411, hsa-mir-452, hsa-mir-592, hsa-mir-589, hsa-let-7c, hsa-mir-619, hsa-mir-448, hsa-mir-602, hsa-mir-27a, hsa-mir-374a, hsa-mir-20b, hsa-mir-449b, hsa-mir-210, hsa-mir-499b,
hsa-mir-518b, hsa-mir-381, hsa-mir-29b-1, hsa-mir-1231, hsa-mir-1275, hsa-mir-186, hsa-mir-96, hsa-mir-10a, hsa-mir-1909, hsa-mir-583, hsa-mir-429, hsa-mir-126, hsa-mir-324, hsa-mir-517c, hsa-mir-650, hsa-mir-885, hsa-mir-1266, hsa-mir-758, hsa-mir-431, hsa-mir-369, hsa-mir-378a
